Organism: Homo sapiens
Source: Enrichr library PhenGenI Association 2021
Set type: genes mapped to variants associated with a trait
Resource: https://www.ncbi.nlm.nih.gov/gap/phegeni

Genes (16):
- YBX1P6 (Y-box binding protein 1 pseudogene 6)
- CALCRL (calcitonin receptor like receptor)
- PA2G4P2 (proliferation-associated 2G4 pseudogene 2)
- IMPDH1P7 (inosine monophosphate dehydrogenase 1 pseudogene 7)
- SPTLC3 (serine palmitoyltransferase long chain base subunit 3)
- PALM2AKAP2 (PALM2 and AKAP2 fusion)
- RASSF10 (Ras association domain family member 10)
- SEZ6L (seizure related 6 homolog like)
- PCSK5 (proprotein convertase subtilisin/kexin type 5)
- TRIL (TLR4 interactor with leucine rich repeats)
- LUZP2 (leucine zipper protein 2)
- TAFA1 (TAFA chemokine like family member 1)
- ARHGAP15 (Rho GTPase activating protein 15)
- BMAL1 (basic helix-loop-helix ARNT like 1)
- RPS2P30 (ribosomal protein S2 pseudogene 30)
- RPL36AP40 (ribosomal protein L36a pseudogene 40)

Gene list: Cerebrovascular Trauma
